# Plasmodium falciparum malaria

Organism: Drosophila melanogaster
Source: Alliance of Genome Resources disease annotations
Evidence codes: IEA electronic annotation

A malaria described as a severe form of the disease caused by a parasite Plasmodium falciparum, which is marked by irrregular recurrence of paroxysms and prolonged or continuous fever.

Associated genes (6):
- CG7140 (uncharacterized protein): implicated via orthology, IEA based on G6PD (Hsa)
- Zw (Zwischenferment): implicated via orthology, IEA based on G6PD (Hsa)
- Cyp303a1 (Cytochrome P450 303a1): implicated via orthology, IEA based on CYP2C19 (Hsa)
- Cyp304a1 (Cytochrome P450 304a1): implicated via orthology, IEA based on CYP2C19 (Hsa)
- Cyp305a1 (Cytochrome P450 305a1): implicated via orthology, IEA based on CYP2C19 (Hsa)
- Cyp18a1 (Cytochrome P450 18a1): implicated via orthology, IEA based on CYP2C19 (Hsa)

Identifier: DOID:14067
Synonyms: falciparum malaria; malaria fever, subtertian; malignant tertian fever
Parent terms: is a malaria
